negative regulation of adherens junction organization
Bos taurus, Gene Ontology annotations

Any process that stops, prevents or reduces the frequency, rate or extent of adherens junction organization.

Identifier: GO:1903392
Synonyms: down regulation of adherens junction assembly and maintenance; down regulation of adherens junction organisation; down regulation of adherens junction organization; down-regulation of adherens junction assembly and maintenance; down-regulation of adherens junction organisation; down-regulation of adherens junction organization
Parent terms: is a negative regulation of cellular component organization; is a regulation of adherens junction organization
Regulates: negatively regulates adherens junction organization
Aspect: biological process
Evidence codes: IEA electronic annotation

Genes annotated directly (1):
- BMP6 (bone morphogenetic protein 6): involved in, IEA
